Disease: autosomal recessive spinocerebellar ataxia 20
Species: Rattus norvegicus
Database: Rat Genome Database disease ontology annotations
Description: An autosomal recessive cerebellar ataxia that is characterized by severely delayed psychomotor development with poor or absent speech, wide-based or absent gait, coarse facies, and cerebellar atrophy and that has material basis in homozygous mutation in the SNX14 gene on chromosome 6q14.
Identifier: DOID:0080066
Synonyms: SCAR20
Parent terms: is a autosomal recessive cerebellar ataxia
Evidence codes: ISO sequence orthology

Genes annotated directly (2):
- mt-Cytb (cytochrome b, mitochondrial): ISO from ClinVar
- Snx14 (sorting nexin 14): ISO from OMIM; ISO from ClinVar PMID:25439728
